microRNA set: G2E3
Species: Homo sapiens
Database: miEAA, NPInter precursor

microRNAs (4):
- hsa-mir-98
- hsa-mir-196a-2
- hsa-mir-181d
- hsa-mir-6838
